# cell aggregation

Organism: Bos taurus
Source: Gene Ontology annotations
Aspect: biological process
Evidence codes: ISS sequence or structural similarity

The clustering together and adhesion of initially separate cells to form an aggregate. Examples include the clustering of unicellular organisms or blood cells in suspension and the condensation of mesenchymal cells during cartilage formation.

Genes annotated directly (1):
- MPZ (myelin protein zero): involved in, ISS

Further genes annotated to more specific terms (1):
- SULF1 (sulfatase 1)

Identifier: GO:0098743
Parent terms: is a cellular process
Child terms with annotated genes: cartilage condensation (1)
